Organism: Homo sapiens
Source: miEAA, miRWalk GO mature

microRNAs (27):
hsa-miR-148b-3p, hsa-miR-324-3p, hsa-let-7e-5p, hsa-miR-125b-5p, hsa-let-7b-5p, hsa-miR-130b-5p, hsa-miR-100-5p, hsa-miR-26b-5p, hsa-miR-548b-3p, hsa-miR-19b-3p, hsa-miR-324-5p, hsa-miR-132-3p, hsa-miR-17-5p, hsa-miR-124-3p, hsa-miR-193b-3p, hsa-miR-320b, hsa-miR-484, hsa-miR-10a-5p, hsa-miR-18b-5p, hsa-miR-20a-5p, hsa-miR-92a-3p, hsa-miR-18a-5p, hsa-miR-130b-3p, hsa-miR-331-3p, hsa-miR-16-5p,
hsa-miR-320a-3p, hsa-miR-98-5p

microRNA set: GO0004129 cytochrome c oxidase activity
